Organism: Sus scrofa
Source: Gene Ontology annotations
Aspect: molecular function
Evidence codes: IBA biological aspect of ancestor; IEA electronic annotation

Genes annotated directly (5):
- LOC100518644: enables, IEA
- GLYATL3 (glycine-N-acyltransferase like 3): enables, IEA; IBA
- LOC100518109: enables, IEA; IBA
- LOC100517803: enables, IEA
- GLYATL2 (glycine-N-acyltransferase like 2): enables, IEA

GO term: glycine N-acyltransferase activity
Catalysis of the reaction: acyl-CoA + glycine = CoA + N-acylglycine.
Identifier: GO:0047961
Parent terms: is a amino acid acyltransferase activity
